Endolysosome
Homo sapiens, Enrichr library Jensen COMPARTMENTS

Set type: proteins located in a subcellular compartment
Resource: http://compartments.jensenlab.org/

Genes (17):
TLR8, AP2M1, TLR3, CTSS, CTSB, CLTC, TLR9, AP2A2, C3W5P5, CLEC16A, CLTA, CTSK, TLR7, HRG, AP2S1, AP2B1, AP2A1
